# PMC5699328-SupplementaryMaterial4.XLSX-Hoja1-HER2 ERBB2

Organism: Homo sapiens
Source: Enrichr library Rummagene kinases
Set type: gene sets mined from supplementary tables of open-access papers
Resource: https://rummagene.com/

Genes (199):
TMEM47, SFXN3, PKD2, TGFBR2, PALLD, ADH1B, CRISPLD2, TPM2, DCN, ZFPM2, MXRA8, DPYSL2, CDH11, MRC2, LOXL1, C1R, PDLIM2, VWF, COL16A1, ADAM12, EML3, FSCN1, ACTA2, COL8A2, ENG,
COL5A2, IGFBP4, OLFML2B, PDLIM7, PLVAP, PTPRD, PLIN1, NUAK1, ADGRF5, FHOD3, HSPG2, LUM, COPZ2, ANGPTL2, MAP1A, BGN, EFEMP2, THBS2, TGFB1I1, SPARC, PDGFRL, MYL9, TAGLN, PAM, ZFHX4,
CORIN, FAP, TNS2, LSP1, SORBS1, HEG1, TNFAIP6, CD34, VCAN, FSTL1, PDGFRB, INHBA, G0S2, THBS4, LRRC32, FKBP10, CTSK, EDNRA, PLSCR4, DCHS1, COL4A2, THY1, FHL1, COL6A2, FABP4,
COL11A1, ADCY7, AKT3, COL4A1, GAS1, MFAP2, DACT1, RNF144A, DPYD, AEBP1, DNM1, RARRES2, HTRA1, AGTR1, COL3A1, ADH1A, CALHM2, SERPINF1, MDFIC, CXCL12, GSN, PROS1, FGFR1, AXL, COL6A1,
MMP2, BICC1, EPB41L2, COL5A3, EHBP1L1, LAMB1, SRPX, DPYSL3, FN1, COL1A2, DPT, SGCD, ADH1C, FBLN2, NNMT, EHD2, BACH2, LRRC15, MED13L, CD93, ARAP1, SPOCK1, SMAD7, COL6A3, AOC3,
KCND2, ASPN, CDH5, CD248, MSX1, PRSS23, ECM2, LDB2, TCF4, SYNPO, JAM3, CCN2, COL10A1, COL14A1, COLEC12, NDN, CAVIN1, CILP, ADGRA2, VIM, NID1, ADIPOQ, POSTN, MICOS10-NBL1, OLFML1,
KANK2, COX7A1, FBLN1, PDGFRA, ZCCHC24, COL18A1, LHFPL6, ACTB, GJA1, SNAI2, SPON1, SRPX2, GFPT2, PLXNC1, NID2, ACKR3, CFH, LTBP3, CAV1, NBL1, MFAP5, PCOLCE, COL1A1, GLT8D2, MXRA7,
ZNF423, TRPC1, BNC2, COL5A1, PCK1, PRRX1, HEPH, ADGRL4, ITIH5, LAMC1, COL15A1, TIE1, JCAD, PMP22, EMILIN1, LAMA4, DSE, PLAT, OMD, NREP, CLEC11A, GNG11, SYNDIG1, GPX3

Study: PMC5699328
